# PMC11204910__F1

Organism: Homo sapiens
Source: Harmonizome dataset PFOCR Pathway Figure Associations 2024
Set type: pathway
Association: protein-pathway associations extracted from figures in published literature
Measurement: association by literature curation

Heme biosynthetic pathway in erythroid cells and the role of ATP-binding cassette transporter B7 (ABCB7 gene): The first enzyme of heme synthesis is 5-aminolevulinate synthase (ALAS2), which is the rate-limiting enzyme (Pathway Figure Optical Character Recognition, )

Genes (9):
ABCB7 ALAD ALAS2 FES GLRX5 HSCB HSPA9 NDUFB11 SLC25A37

Study: PMC11204910
Link: https://pfocr.wikipathways.org/figures/PMC11204910__F1.html
